Rare Diseases AutoRIF Gene Lists
Organism: Homo sapiens
Source: Enrichr
Each entry lists genes associated with a disease.

## McDowall syndrome
Genes: ITGB2, SOX9, PRKCA, SOX10, RASGRP2, FERMT3

## Medial Medullary Syndrome
Genes: BCR, GAN, MPG, C2, C3

## Meliodosis
Genes: MYD88, SRI, ANG, TNF, CFTR

## Mental retardation Wolff type
Genes: STXBP1, LAMP2, ZC4H2, PRKAG2, EMB, RHO, NGF, FKTN

## Mental retardation X-linked dystonia dysarthria
Genes: SLC16A2, CCS, FMR1, ARX, ASL, HPRT1, ATP7B, ATP7A

## Mental retardation epilepsy bulbous nose
Genes: REPIN1, MOS, AP4M1, MECP2, MAPT

## Mental retardation hypotonia skin hyperpigmentation
Genes: MOS, STK11, MAP2K2, MAP2K1, FMR1, PTPN11, BRAF, RAF1

## Meretoja syndrome
Genes: GSN, APP, POLE, FURIN, TGFBI, APOE, ITCH, FGA

## Mesomelic dysplasia Kantaputra type
Genes: MDK, GDA, MTX2, EVX2, HOXD13, SHOX, HOXD12, HOXD10

## Mesomelic dysplasia Savarirayan type
Genes: SOX4, E2F3, ID4, SOX11, CDKAL1, AFF3, MBOAT1

## Metaphyseal anadysplasia
Genes: MMP13, COL11A1, PTEN, MMP9, MTOR, VEGFA

## Methylmalonic aciduria cblA type
Genes: MMAB, MMUT, MMAA, CBLB, CD46, EGFR, C3

## Michels syndrome
Genes: COLEC11, C1R, MASP1, C1S, SRI, C2, C3

## Microcephalic osteodysplastic primordial dwarfism with tooth abnormalities
Genes: CENPE, CAST, POLE, MMD, PCNT, BUB1

## Mitochondrial complex II deficiency
Genes: FH, SDHAF1, SDHAF2, ETFDH, SDHD, SDHB, SDHC, SDHA

## Mitral valve prolapse familial X-linked
Genes: MAL, MVP, FLNA, DCHS1, TGFBR1, TGFBR2

## Motor neuro-ophthalmic disorders
Genes: COIL, PRKN, MFN2, VPS13A, AQP4, GPI

## Mullerian derivatives persistent
Genes: BMPR2, AMHR2, GAA, MIF, AMH, PGD, BMPR1A, GEM

## Multifocal heterotopia
Genes: PCNA, PIP, NAV1, KANSL1, SCN1A, CAPS

## Multiple carboxylase deficiency biotin responsive
Genes: BTD, HLCS, PCCB, PCCA, RPE, MSC, MCC, SLC19A3

## Multiple pterygium syndrome Escobar type
Genes: RYR2, RYR3, RYR1, PALM, TPM3, CHRNG, TPM2, MTM1

## Multiple vertebral anomalies unusual facies
Genes: MALL, COL2A1, MOS, FH, RBM8A, HYDIN2, INS, PKD2

## Myeloid splenomegaly
Genes: DAO, APP, BCR, BAD, MAL, MARS1

## Myhre School syndrome
Genes: RYR2, RYR3, CD4, RYR1, SMAD4, SDC2, GDF6, SMAD6

## Myopathy X-linked with excessive autophagy
Genes: C5, LAMP2, VMA21, DMD, REN, GNE, MTOR, MTM1

## Myopathy with lysis of myofibrils
Genes: POLE, CA2, TTN, MTM1, MYH7

## N-acetylglutamate synthetase deficiency
Genes: SLC13A2, SLC13A5, CPS1, NAGS, OTC, CD46

## Nablus mask-like facial syndrome
Genes: IKBKB, CHUK, DMD, GATA4, CIBAR1

## Nager acrofacial dysostosis
Genes: SF3B4, PRRX2, PRRX1, NUCLEOLIN, CHAT, SOX10, EFTUD2, TFAP2A

## Nathalie syndrome
Genes: C9orf72, SLC52A3, SLC52A1, MOK, SLC52A2

## Navajo neurohepatopathy
Genes: DGUOK, MAL, MPV17, POLG, DARS2

## Nemaline myopathy 2
Genes: PROKR2, ZIC1, NEB, NANOG, MTM1

## Merlob syndrome
Genes: CDON, SHH, SIX3, ZIC2, AGA

## Neuroma biliary tract
Genes: NMS, NOTCH2, NF2, FGF1, REN, CD34

## Neuronal interstitial dysplasia
Genes: UCHL1, KIT, BCL2, PGP, AQP4, CD34

## Neuropathy ataxia retinitis pigmentosa syndrome
Genes: EFS, MT-ATP6, RPE, TFAM, NRF1, PGC, PPARGC1A

## Neuropathy hereditary motor and sensory Russe type
Genes: SH3TC2, BAD, MYC, HK1, NDRG1

## Nondystrophic myotonia
Genes: OSCAR, CLC, NAV1, SCN4A, KCNJ2, CLCN1

## Noonan-like/multiple giant cell lesion syndrome
Genes: BCR, SRC, SH3BP2, PTPN11, NF1, SOS1

## Notalgia paresthetica
Genes: NAPB, C5, C6, C7, RHO, PGP, ITCH

